GOMF_ORGANOPHOSPHATE_PHOSPHATE_ANTIPORTER_ACTIVITY
Mus musculus, MSigDB 2026.2.Mm, GO molecular function

organophosphate:phosphate antiporter activity

Exact source: GO:0015315

Members (7):
Slc25a23, Slc37a2, Slc25a25, Slc25a24, Slc25a41, Slc37a1, Slc37a4
